# hydroxyproline transport (GO:0034589)

Organism: Mus musculus
Source: miEAA, GO Annotations indirect mature

microRNAs (4):
mmu-miR-136-5p, mmu-miR-15a-5p, mmu-miR-17-5p, mmu-miR-297a-5p
